Organism: Homo sapiens
Source: miEAA, miRBase Seed family mature

microRNAs (1):
hsa-miR-4764-3p

microRNA set: UAACUCC
